# inviable elongated cell with mitotic cell cycle arrest in interphase

Organism: Schizosaccharomyces pombe
Source: PomBase single-locus phenotype annotations

A cell morphology phenotype in which a vegetative cell is inviable and elongated, and progression through the mitotic cell cycle is arrested in interphase. The cell contains one nucleus and no septum.

Genes whose perturbation gives this phenotype (3):
- cmk2 (MAPK-activated protein kinase Cmk2): cmk2+ (wild_type, Overexpression, microscopy) PMID:12135745
- pol1 (DNA-directed DNA polymerase alpha catalytic subunit POL1): pol1-1 (unknown, Not assayed or wild type, microscopy) PMID:8537450
- psf2 (GINS complex subunit Psf2): psf2-209 (amino_acid_mutation, Not assayed or wild type, microscopy) PMID:15466421

Further genes annotated to more specific terms (12):
cdc18, cdc2, cut9, mcm6, nse1, nse2, pds5, sds21, sfh1, tif1, top3, ubc11

Identifier: FYPO:0001497
Synonyms: elongated inviable cell with mitotic cell cycle arrest in interphase during vegetative growth; elongated inviable vegetative cell with mitotic cell cycle arrest in interphase; inviable elongated mononucleate aseptate vegetative cell with cell cycle arrest in mitotic interphase; inviable elongated vegetative cell with cell cycle arrest in interphase during mitotic cell cycle; inviable elongated vegetative cell with mitotic cell cycle arrest in interphase; inviable elongated vegetative cell with mitotic interphase arrest
Parent terms: is a cell cycle arrest in mitotic interphase; is a inviable elongated vegetative cell
Child terms with annotated genes: inviable elongated cell with fragmented nucleus and mitotic cell cycle arrest in interphase (3); inviable elongated cell with cell cycle arrest at mitotic G2/M phase transition (9)
